# Autophagosome Assembly (GO:0000045)

Organism: Homo sapiens
Source: Enrichr library GO Biological Process 2026
Set type: genes annotated to a Gene Ontology biological process
Resource: http://www.geneontology.org/

Genes (73):
IRGQ, RAB1B, UBXN2B, RAB1A, MFN2, ATG2A, RAB33B, ATG4C, UBQLN2, TOM1, PIK3C3, ATG4B, WDR45B, RAB7A, RAB35, ATG3, BECN1, ULK1, ATG2B, ATG7, ULK3, VMP1, SMURF1, WIPI2, TRIM32,
IRGM, WIPI1, MAP1LC3B2, ATG4D, RAB19, UBXN2A, RUFY4, PACS2, ATG13, ATG9A, ATG101, STX17, RAB33A, GABARAPL2, ATG4A, MAP1LC3C, AMBRA1, AP4M1, TP53INP2, STX12, ATG16L2, ATG14, ATG9B, NSFL1C, RB1CC1,
STING1, ULK2, GABARAP, ATG10, TP53INP1, WDR45, ATP2A2, ATG5, ATG16L1, BECN2, RAB43, UBQLN1, ARFIP2, GABARAPL1, ATG12, EMC6, TRAF6, TMEM41B, ELAPOR1, MAP1LC3A, RAB23, LRBA, MAP1LC3B
